# Il10rb

Organism: Mus musculus
Source: miEAA, miRTarBase mature

microRNAs (15):
- mmu-miR-295-3p
- mmu-miR-302b-3p
- mmu-miR-468-3p
- mmu-miR-679-5p
- mmu-miR-291a-3p
- mmu-miR-126a-5p
- mmu-miR-17-5p
- mmu-miR-302d-3p
- mmu-miR-302a-3p
- mmu-miR-20a-5p
- mmu-miR-20b-5p
- mmu-miR-106a-5p
- mmu-miR-93-5p
- mmu-miR-106b-5p
- mmu-miR-294-3p
